nucleosome array spacer activity
Schizosaccharomyces pombe, Gene Ontology annotations

A histone octamer slider activity that spaces nucleosomes along chromosomal DNA. This activity is involved in assembling chromatin in uniform nucleosome arrays to regulate transcription by RNA polymerases I, II, and III, as well as DNA replication, recombination and repair.

Identifier: GO:0140750
Synonyms: nucleosome array spacing activity
Parent terms: is a histone octamer slider activity
Aspect: molecular function
Evidence codes: IBA biological aspect of ancestor; IDA direct assay; IEA electronic annotation; IMP mutant phenotype

Genes annotated directly (6):
- fft2 (protein Fft2): enables, IMP PMID:26902262; IBA; IEA
- mit1 (SHREC complex ATP-dependent chromatin remodeller Mit1): enables, IDA PMID:24662054
- fft1 (histone chaperone/ATP-dependent chromatin remodeller Fft1): enables, IBA; IEA
- snf22 (SWI/SNF ATP-dependent chromatin remodeler Snf22): enables, IBA
- fft3 (protein Fft3): enables, IMP PMID:26902262; IBA; IEA
- snf21 (RSC-type complex ATPase Snf21): enables, IBA
